Nemaline myopathy
Homo sapiens, miEAA, MNDR precursor

microRNAs (75):
hsa-mir-132, hsa-mir-214, hsa-mir-30b, hsa-mir-489, hsa-mir-493, hsa-mir-126, hsa-mir-452, hsa-mir-103a-1, hsa-mir-25, hsa-mir-361, hsa-mir-382, hsa-mir-362, hsa-mir-152, hsa-mir-199b, hsa-mir-181d, hsa-mir-491, hsa-mir-222, hsa-mir-154, hsa-mir-19a, hsa-mir-29c, hsa-mir-485, hsa-mir-210, hsa-mir-146b, hsa-mir-483, hsa-mir-148a,
hsa-mir-379, hsa-mir-423, hsa-mir-369, hsa-mir-27b, hsa-mir-324, hsa-mir-195, hsa-mir-106a, hsa-mir-20b, hsa-mir-107, hsa-mir-30a, hsa-mir-495, hsa-mir-494, hsa-mir-134, hsa-mir-487b, hsa-mir-139, hsa-mir-151a, hsa-let-7a-1, hsa-mir-342, hsa-mir-125b-1, hsa-mir-196b, hsa-mir-335, hsa-mir-191, hsa-mir-145, hsa-mir-10b, hsa-let-7g,
hsa-mir-186, hsa-let-7b, hsa-mir-24-1, hsa-let-7i, hsa-mir-20a, hsa-mir-98, hsa-mir-432, hsa-mir-130a, hsa-mir-188, hsa-mir-299, hsa-let-7c, hsa-mir-223, hsa-mir-148b, hsa-mir-155, hsa-mir-501, hsa-let-7d, hsa-mir-140, hsa-mir-34a, hsa-let-7f-1, hsa-mir-127, hsa-mir-409, hsa-mir-381, hsa-mir-99b, hsa-mir-221, hsa-mir-7-1
